Organism: Homo sapiens
Source: Harmonizome dataset GeneSigDB Published Gene Signatures
Set type: PubMedID
Association: gene-PubMedID associations by PubMedID of publication reporting gene signature
Measurement: association by data aggregation

Genes (16):
HPGD, QKI, CYYR1, IREB2, SEMA6D, MRPS25, ZNF207, DAAM1, KIT, KITLG, RUNX1T1, AMIGO2, SERPINB9, KLF8, HIF3A, C1QTNF7

Set: 18849563-Table4
Study: PMID:18849563
Link: http://genesigdb.org/genesigdb/signaturedetail.jsp?signatureId=18849563-Table4
